Gene list: Flexion Contracture
Species: Homo sapiens
Database: Harmonizome dataset DisGeNET Gene-Disease Associations
Description: A flexion contracture is a bent (flexed) joint that cannot be straightened actively or passively. It is thus a chronic loss of joint motion due to structural changes in muscle, tendons, ligaments, or skin that prevents normal movement of joints. (Human Phenotype Ontology, HP_0001371)
Link: https://www.disgenet.org/browser/0/1/0/C0333068
Set type: disease
Association: gene-disease associations curated from genetic association studies
Measurement: genetic association by data aggregation from genome-wide association and other genetic association studies

Genes (209):
ABL1, ACADS, ACER3, AGPAT2, AHSG, AIMP2, ALG1, AP1S2, AP4B1, AP4E1, AP4S1, ARX, ASXL3, ATRX, B3GALT6, B4GALT7, BANF1, BIN1, BMPR1A, BRAT1, BSCL2, CACNA1A, CAPN3, CAV1, CAVIN1,
CCN2, CCR6, CHRNA1, CHRND, CHRNG, CHST3, COASY, COL11A2, COL12A1, COL2A1, COL6A1, COL6A2, COL6A3, COL7A1, COQ7, CREBBP, CRYAB, DARS2, DDX3X, DEGS1, DMD, DNM2, DST, ELN, ELOVL4,
EMD, EP300, EPCAM, ERCC2, EXOSC3, EXOSC9, FA2H, FAN1, FBN1, FCSK, FGFR2, FHL1, FKTN, FLVCR2, FOS, FUCA1, FUT8, GAD1, GBA1, GDAP1, GDF5, GLDN, GLI3, GNPAT, GNS,
GRIA4, GSC, GUSB, HBA1, HBA2, HIKESHI, HLA-DRB1, HSPD1, HUWE1, IARS2, IDS, IDUA, IRF2BPL, IRF5, ITGB6, KCNJ6, KCTD7, KLC2, KLHL40, KLHL7, KMT2B, KRAS, KRT1, LAMA2, LARGE1,
LEMD3, LIAS, LMNA, LPIN2, LTBP4, MAGEL2, MED12, MFN2, MLH1, MLH3, MLXIPL, MMP1, MPDU1, MRPS34, MSH2, MSH6, MTM1, MTMR14, MYH3, MYL1, MYMK, MYO18B, NACC1, NCAPG2, NDUFAF4,
NEB, NEFL, NKX3-2, NOTCH2, NT5C2, ORAI1, OTUD6B, PEX7, PIEZO2, PIGA, PIGP, PIGY, PIK3CA, PLEC, PLOD2, PLP1, PMM2, PMS1, PMS2, POLD1, POMK, POMT1, POMT2, POP1, POR,
PPARG, PPT1, PSMB4, PSMB9, PTRH2, RAB18, RAB3GAP2, RARS2, RBM28, RNF13, ROGDI, RPS20, RYR1, SAMHD1, SCN1A, SCN4A, SDHA, SDHAF1, SDHD, SELENON, SEMA4A, SGCA, SGCG, SIL1, SLC12A6,
SLC16A2, SLC1A2, SLC25A19, SLC25A46, SLC2A10, SLC39A13, SLC39A14, SLC9A6, SMARCAD1, SNAP25, SON, SPART, SPAST, STAC3, TANGO2, TAPT1, TBC1D20, TGFBR2, TMEM107, TPM2, TPM3, TRPS1, TRPV3, TRPV4, TTN,
UCHL1, UFC1, VAMP1, VPS11, VPS33A, VPS53, WDR4, WDR45B, ZMPSTE24
